Set: Ischemia (part 1 of 2)
Species: Homo sapiens
Database: Harmonizome dataset DISEASES Text-mining Gene-Disease Association Evidence Scores 2025
Description: A hypoperfusion of the BLOOD through an organ or tissue caused by a PATHOLOGIC CONSTRICTION or obstruction of its BLOOD VESSELS, or an absence of BLOOD CIRCULATION. (Experimental Factor Ontology, EFO_0000556)
Set type: disease
Association: gene-disease associations from automated text-mining of biomedical literature
Measurement: association by text-mining

Genes (4554):
IL1B, IL6, CASP3, TNF, AKT1, HMOX1, BCL2, PLAT, ALB, NOS3, HIF1A, AGT, CYCS, TLR4, BDNF, EDN1, IL10, BAX, TGFB1, ACE, CRP, ICAM1, INS, CCL2, TNNI3,
PIK3CG, CKMT2, CKB, CKM, CKMT1B, PIK3CB, MMP9, PIK3CD, ACTB, PIK3CA, RBFOX3, GAPDH, PECAM1, FGF2, REN, AIF1, SIRT1, PXDN, PXDNL, MTOR, NPPB, VCAM1, GFAP, IL1A, GPX3,
MPO, IFNG, GPX2, GPX7, GPX5, GPX6, GPX8, HMGB1, GPT, DNTT, MAPK3, CASP1, JUN, EPO, VWF, XDH, SELP, NFE2L2, HSPA4, BECN1, IL18, GSK3B, F3, CXCL8, NGF,
STAT3, PTGS2, GJA1, CYBB, APOE, KNG1, TNNT2, KDR, MB, MYH14, IGF1, LCN2, PPARGC1A, PPARG, NLRP3, NFKB1, CXCL12, ITGAM, CREB1, NOS1, TP53, SELE, CASP9, FN1, NPPA,
OCLN, CD34, HAVCR1, PTPRC, DNAH8, P2RY12, F2, APP, NOX4, GPX4, PIK3C3, CLDN5, S100B, PPIF, TJP1, CDH5, CD4, IL4, TLR2, ANGPT1, KEAP1, MMP2, CALM3, BCL2L1, TXN,
CALML4, HSPA5, CALML6, CALML3, CALML5, CD68, SERPINE1, GDNF, PLG, ANXA5, EGF, NFKBIA, DNM1L, ENG, SIRT3, CXCR4, MYD88, IL17A, HGF, PRKACA, PRKACG, PGF, PRKACB, FGF7, FOS,
BNIP3, SOD2, PPARA, NT5E, CASP8, CTNNB1, ACE2, SLC1A2, GRIN2B, AGTR1, TEK, MAP2, RYR2, FGF4, NOS2, FLT1, FGF9, FGF10, FGF16, THY1, FGF5, FGF18, FGF17, FGF6, FGF20,
FGF22, CD8A, DLG4, GSR, FGF8, FGF3, SRC, MFN2, NES, CCK, PINK1, GSDMD, FOXO3, MAPK8, ATF6, CSF3, IL2, RHOA, MRC1, CCR2, NQO1, DCX, HSPB1, HSPA1B, MBP,
JAK2, CXCL1, ATG5, CCL5, EIF2AK3, GCG, TIMP1, CCL3, SOD1, MLKL, CXCL10, HSPB3, TRPV1, PTEN, CX3CR1, SCARB1, NTRK2, MYH6, RIPK3, RIPK1, ADIPOQ, TAC1, ITGA2B, NOX1, PIK3C2A,
ANGPT2, HSPB2, ARG1, FOXO1, CD36, ITGB2, GRIN2A, CCN2, DDIT3, LEP, ENO2, MAP3K5, AGER, THBD, FGF13, VDAC1, MCU, ADORA2A, ATG7, MAP1LC3B, ARNT, HSP90AA1, SCARB2, ADORA1, FASLG,
IL13, ELN, CD44, HSP90AB1, SLC9A1, CST3, ERN1, PARP1, SPP1, FIS1, UCP2, CSF2, CAV1, CX3CL1, EPAS1, DUOX1, TNFRSF1A, TFAM, SLC1A3, GAP43, DPP4, TXNIP, NCF1, SLC2A4, ACSL4,
ULK1, APAF1, GOT2, LGALS3, APLN, F2R, CTH, SNCA, SLC5A2, PDE5A, PANX1, HMGCR, C3, CNTF, MFN1, NGB, GPT2, XBP1, GATA4, KIT, MMP3, SMAD2, TLR9, SMAD3, EGR1,
ATP12A, ATP4A, ITGB1, LOX, ESR1, PCNA, SLC2A1, KCNA3, PROM1, BACE1, STAT1, MAP1A, HMOX2, THBS1, CD63, BCL2L11, ENTPD1, NTF3, HDAC9, FABP3, FUNDC1, ADM, TH, RPS6KB1, PRKG1,
EDNRA, SERPINC1, TFRC, PDGFRB, TIMP2, MMEL1, FABP2, TLR3, MYC, APOB, SQSTM1, POMC, CD86, TRAF6, GLP1R, EGFR, EPOR, MAPT, ELANE, PF4, IL33, DUOX2, IKBKB, RYR1, PPP1R3A,
IFNB1, SCN5A, ACHE, COX4I1, LDLR, FGF1, MAOB, AVP, FOXP3, CBS, FCGR3B, KCNJ8, ADRB2, CD40LG, ASIC3, SYP, KCNJ11, ADAMTS13, FCGR3A, ADORA3, EGLN1, CD9, H3-4, MAPK14, SLC12A2,
H3-5, H3C13, H3C12, NR3C2, MAP1B, CCL4, H3-3B, CD40, CTSB, EDNRB, NTRK1, TSPO, GDF15, BNIP3L, SPHK1, GRIA1, MAP1S, VEGFB, PRKN, MME, PPARD, APOA1, ABCC8, MAOA, CHAT,
SLC8A1, NPY, GJA5, TXN2, KL, C5AR1, CCND1, CYBA, PTGS1, ATF3, IL1R1, CXCR2, TRPV4, ITPR1, KLF4, SELL, EPHX2, OXT, NFE2, MFF, GLB1, HP, ALDH2, PVALB, PRKCA,
ITPR3, NLRP1, PSEN1, FTH1, CXCL2, CD163, VEGFC, CTSS, INSR, ADCYAP1, OLR1, CD81, CAPN1, CDK5, HSPB6, ESR2, ASIC2, PCSK9, OLIG2, PCSK1, ATF4, NAMPT, ADRB1, PCSK5, SERPING1,
TTN, FNDC5, TRPM7, IRAK1, PDGFB, IL5, NTN1, HBEGF, GHRL, EIF2S1, TTR, AKR1B1, CYP2C19, TRPM4, OPTN, RELA, ATG12, CSF1R, CAST, PPIG, SOD3, MMP1, ITGAX, SLC7A11, MIF,
CSF1, TOMM20, NOTCH1, APLNR, ARG2, HTT, SOCS3, MAPK11, SELPLG, KCNK2, HSPA8, MPST, TRPC6, CAV3, SYN1, TREM2, NCF2, LIF, MAPK1, PARK7, IDO1, ABCA1, MAP2K1, CA4, SLC1A1,
COL1A1, EIF2AK2, SHH, STK11, IRS1, ARRB2, TFEB, TSG101, IFNA1, IRF3, TRPA1, FADD, SOX2, CYP3A4, F7, AIM2, S1PR3, BLVRA, ANXA1, GLUL, GRIA2, KITLG, SST, CAMK4, GCLC,
NGFR, NEFL, MYL2, FABP1, SLC12A5, CAPN2, DIABLO, BMP4, KLF2, CHUK, C3AR1, SIRT2, ADAM17, PTX3, ATP2A2, ARRB1, EPRS1, ALOX15, BMP2, CDH17, CD80, CNP, ROCK1, CIRBP, SIRT6,
LRP1, SPHK2, BCHE, CACNA1C, GRK2, PKM, CDH1, BMP7, KCNJ2, PDGFRA, XIAP, NOTCH3, NRF1, MAPK12, DLL4, JAG1, CCR5, P2RY1, COL18A1, VTN, CAMKK2, REL, EGLN3, CLU, PGAM5,
MAPK13, GLRX, CDC42, CD47, FPR2, KCNH2, DUSP1, RETNLB, HSP90B1, RAPGEF3, ACO2, NTF4, FGF21, ENDOG, AQP1, TGFB2, HDAC1, CALB1, TNFAIP6, S1PR2, CTSD, CD55, PDCD4, NRP1, IL3,
OGA, GPER1, SLC8A3, NRG1, FLT4, SDC1, DICER1, ALOX5, DENR, ALDH7A1, MYBPC3, CLDN1, SLC2A3, PLAU, SLCO6A1, PTH, MMP8, TGFBR1, SESN2, IL1RN, CTSG, PROCR, ACO1, F10, KCNJ10,
GP1BA, LAMP2, TMSB4X, IL7, UCP3, POU5F1, GNAQ, CA1, CALR, NOX5, CAMK2A, GJC1, PLA2G4A, GRIN1, PPID, CD19, CSN3, TRPM2, POSTN, SIRT5, ADA, CLDN7, MANF, ADK, CMA1,
GCLM, HAMP, PLA2G2A, H6PD, VEGFD, EIF5B, IGF1R, MAPK9, GP6, PPBP, SIGMAR1, PPIA, RTN4R, FYN, PON1, IGFBP7, PYCARD, MMP12, NKRF, RUNX2, TGFA, CAMK2G, EGLN2, MYOCD, EP300,
PTGER4, NR3C1, HPRT1, GABARAPL1, CXCL9, SEMA3A, PF4V1, PRKCE, PRTN3, CRH, G6PD, MYH7, IL22, NLRC4, SP1, ADORA2B, MEF2C, MERTK, MBL2, LY96, HPX, CD274, VIP, MAPK7, B2M,
LPL, SLC5A1, CD59, NR4A1, OXCT1, TLR7, MT1E, PDK4, PADI4, LTF, ANXA8, POU4F1, MCAM, MTHFR, SRF, TFPI, BDKRB2, MCL1, TRADD, TGFB3, HSPA9, SPTAN1, HDAC4, STAT6, P2RX7,
CDH2, FGF23, P2RY2, DES, COL3A1, ROCK2, IDO2, RETN, PRDX2, SIRT7, UCP1, TRIM72, CASP2, VASP, UCHL1, PFKFB3, CYP2E1, TRPC1, PRDX1, LDHA, CASP7, OPA1, PLA2G7, SMAD7, SERPINF1,
SLC11A2, GABARAPL2, CGAS, SREBF1, ERBB2, IL15, TIE1, CXCL5, P2RX4, ITGB3, LRP2, SOX9, CXCR3, MMP13, AGTR2, LAMP1, TRPC3, CADM1, BSG, EFNB2, CCL11, MAP2K3, C4A, FCGR2A, SERPINA1,
ADIPOR1, PTK2, FAS, RAPGEF4, P2RX1, TREM1, SMAD4, DMD, STIM1, HDAC2, CDKN1A, MMUT, TSC2, PTGER3, CFL1, CRYZ, F11R, KCNA5, IGF2, MMP14, LEPR, FCGR2B, SUMO1, RELB, CANX,
CS, SLC8B1, MIEF2, HDAC3, TNFSF11, ADAM10, ENTPD2, AHR, ATG3, AIFM2, RNF213, MAG, CD46, ATG13, KLK1, TIMP3, PRDX6, BIRC5, ENTPD8, HIF3A, DPYSL2, TJP2, IRF1, VCL, C1S,
HTRA2, DDAH1, RPTOR, CTF1, BBC3, ELAVL1, SOCS1, PTPN1, NANOG, NOX3, NCAM1, CFL2, CDKN2A, MOG, SLC3A2, ITGAL, DNMT1, MMP7, PYGB, CTRL, CYP2C9, CNR1, LMNB1, RHO, SGK1,
AQP2, TARDBP, ANPEP, NCF4, FURIN, LPCAT3, JAK1, SDHC, RPS6KA1, MDM2, SIRT4, P2RX3, BGLAP, ESRRA, TMPRSS2, IDH2, CASP6, TMEM119, KCNQ1, P2RY6, STUB1, TAGLN, MICU1, WNT3A, CFH,
CYP2J2, DNAJB1, MET, AGO2, MAP2K4, MAP3K11, GRIK2, OPRM1, DROSHA, TNFSF10, CCR1, PTK2B, NCOA4, PDPN, STAT5A, HSPG2, IL11, ACAN, SLC8A2, HDAC6, GJB6, SLC40A1, RTN4, ATM, TNFRSF11B,
CCL20, CTLA4, GRM5, RHEB, NR1H4, S1PR1, PRF1, MAPKAPK2, TUG1, MIEF1, LTA, ERVW-1, KCND3, ADRB3, H2BC21, SMPD2, STAT5B, IKBKG, POTEF, FABP4, CTSL, CD38, TNFSF12, CD300C, VDAC2,
SERPINF2, P4HA1, APOH, PRDX3, GJB1, CXCR1, OMG, GJA4, TLR1, TXNRD1, SLC6A3, CP, VHL, MYOD1, GAD1, PMAIP1, LYVE1, KCND2, XPR1, IL6R, MECP2, A2M, DAPK1, NPPC, C1R,
FGFR1, GLS2, GJD2, FTL, TBK1, TGFBR2, CXCL11, SYK, RASA1, P4HA2, SMPD1, NPHS1, GLA, ISL1, ECE1, NEFH, KCNB1, PDYN, ERVFRD-1, RAG1, CEBPB, MSTN, PLA2G10, FPR1, SLC17A7,
SLC29A1, PRKCB, ASIC4, IGLL1, ATG16L1, IL9, DDIT4, HSPD1, P2RX2, DDAH2, F8, CD28, CUL3, ICAM2, ENTPD3, NEUROD1, SPARC, DKK1, HK2, ESAM, TLR5, TNFRSF12A, AOC1, CALB2, SRXN1,
CFLAR, TCHP, ERV3-1, COL1A2, PPARGC1B, NR1I2, C4B, EFNA3, CXCL16, CCR7, SUCNR1, PRNP, WNT5A, AKT2, MAP1LC3A, PRKD1, ILK, NPR1, MASP2, GSDMA, GRIN2C, RTL10, SPRED1, RAC2, PSEN2,
MAF, MFGE8, AQP7, FSTL1, GDF11, ABCB1, NOD2, CDK2, ITGA4, PRKCD, THBS2, AQP9, ANGPTL4, SNAI1, KRT76, ATG14, GZMB, HYOU1, HNF4A, KCNN4, UCN, DCN, IRAK4, AKAP1, ATP5IF1,
ANXA2, IDE, FAAH, AGRN, PTGES, PGK1, KCNMA1, ACTA2, S100A4, RB1CC1, AFP, PDGFA, PRL, ITGA2, OMA1, GLS, TBX5, IDH1, APEX1, VIM, CASR, MGAM, EIF4EBP1, COL4A1, IGFBP3,
LRRC8A, BCL2L2, GSK3A, CCL7, TNFRSF1B, PYGM, MAP3K7, NR4A2, FCGR1A, FBXO32, HCN4, ADIPOR2, CD200, SIRPA, PI3, CCL21, BDKRB1, BAG3, SI, GRIA4, BIRC2, PDE4A, CYP1A2, LPA, CDK1,
E2F1, CCN1, AHSG, COX4I2, FOSB, PTGIS, CISH, PAPPA, FOXO4, SDHA, SDF4, TIRAP, ANK1, SHC1, PYGL, LRP5, TIMP4, PDGFC, ECE2, UNC5B, SLC1A6, TNFRSF10B, CREBBP, WNT1, CD74,
KAT2B, SNAP25, PAX6, EDN3, HLA-A, KLK2, SLC9A3, FUS, ERBB4, BGN, HSF1, SLC16A3, GAS6, LTB4R, TXNRD2, GRIN2D, HTR1A, IREB2, C1QTNF9, ITGA5, GLRX2, PER2, GSN, SLC16A1, ABCG1,
HSPB8, IL37, NFATC3, CDNF, SUMO2, SERPINI1, HSPA1A, JAM3, P2RY4, GLI1, CYSLTR1, CA2, GRM1, CCNL2, CHI3L1, ODC1, RICTOR, ALCAM, AOC3, KCNK10, ANG, ABCG2, STEAP3, REST, CETP,
CFTR, STC1, CFP, LMNA, CD69, MASP1, WNT4, TYROBP, OSM, SDC4, CXCL13, C5, METTL3, EEF2, ACTA1, RHOT1, NFATC1, SLC16A4, IFNA2, ALPL, LIPN, MEF2A, TRPC4, IL33R, CPB2,
GCH1, ASIC1, RBPMS, CLDN3, TIGAR, ATG4B, PTPN11, F11, ALOX12, FKBP1B, MICU2, UMOD, SAT1, SLC2A2, CYGB, VLDLR, NOD1, CYSLTR2, ACOX1, IMMT, MGP, CLEC7A, PXN, PNMA3, TRIM13,
CDK4, S1PR5, TLR6, COMT, CTRB2, EZH2, CRYAB, MYOG, CTRB1, PLEK, ACSL1, PFKM, NPHS2, NLRP12, PTAFR, TRIM63, ADRA1A, DNASE1, EIF4E, HCRT, SYN2, MYL1, PHB2, MAP3K13, RAC1,
S100A1, FBN1, KCNK4, GPR17, NPR3, CAMP, RBPJ, THPO, CFB, ABL1, SCIN, GRIN3A, P2RY13, SLC6A4, ITGAV, LRP6, MAP3K12, PRDX4, TRAF3, RPS6KB2, GRIK1, GRB2, EARS2, CALCOCO2, CYP19A1,
ITLN1, PPP1R12A, DUSP12, PLEK2, MMP10, EPHB4, JUND, NOG, C5AR2, CPT1A, MYH11, CCNA2, SLC30A3, NTS, AMBP, IRF7, PARG, TRPV2, BTK, ACOD1, CALCRL, TJP3, AXL, ETV2, SORT1,
SLC12A1, RELN, MYL12B, AREG, CAMK2D, HSPE1, MDK, PTGER1, DNMT3A, TERT, TIMD4, SAG, SLC1A7, ENO1, TMC6, FST, CA9, SCN10A, SYN3, SREBF2, SORD, KLKB1, CPT2, TNFAIP3, NKX2-5,
RBL2, H2AX, EDN2, PTGDS, TRPM8, PAX7, BAK1, IFNA17, TLN1, HOMER1, TLR8, LMNB2, MRS2, HNF1A, FTO, HDAC5, AQP3, HCAR1, TPM1, EZR, LRRK2, UBE2I, BECN2, AQP5, AMBRA1,
TACR1, GNA12, MGLL, C1QA, PDK1, PIK3R4, SDHB, TAB1, TBP, TNNI1, EIF2AK4, RHAG, NEUROG2, VDAC3, RNLS, NEK7, ESM1, ACTC1, KCNK3, DFFB, IFNA4, HPGDS, FGA, TBXA2R, IRS2,
DRD2, HARS2, SCN8A, MAP2K6, PIEZO1, RCAN1, RBM3, OGG1, LRRC8B, PPP1R1B, CASP4, CDKN1B, GATA3, IFNA13, SMPD3, KRAS, KCNE1, PNLIP, EGR2, ITPR2, HBB, ATF2, PRKCZ, MARCHF5, CD24,
BCL2L13, TBX21, AKT3, KAT2A, NOTCH2, APOM, IRF5, PNPLA2, SPI1, ETS1, IFNA5, IFNA14, NFATC4, CYP1A1, BAG1, TRAF2, IFNA6, DAO, MFSD2A, H2AC18, SCN1A, ASCL1, DNMT3B, H4C6, IFNA21,
GRN, WT1, GPR32, H2AC20, HLA-G, IFNA8, IFNA7, IFNA16, RABIF, CSPG4, AZU1, LRTOMT, IFNA10, APELA, ORAI1, TMBIM6, FCN1, LONP1, ACKR3, PARL, FUT4, ZC3H12A, RAF1, XPO5, HADHB,
NUBP2, F9, YAP1, VIPR1, YWHAZ, DNM1, AR, ULK2, GPR4, ALPI, ACADM, BMPR2, H4C7, APOC3, IL18BP, TBX18, NDUFS4, FLNA, CCL22, IL34, HES5, MT3, ITIH4, DGCR8, GABARAP,
IL1R2, PTN, TRPC5, NBR1, KCNA2, LRRC8E, TUBB3, EFNA5, RUBCN, TNFRSF10A, KCNIP2, PRKD3, PPAN-P2RY11, JPH2, SLC30A1, IL16, GAD2, YY1, CR1, CCNB1, GPR55, SQOR, SERPINA3, SENP1, GAL,
THBS4, GADD45A, P2RY11, SLC29A2, S100A12, GJB2, GFPT1, BID, IRAK3, GSDME, SLC4A4, KRT18, UCN2, MTFP1, S100A10, CD276, GHSR, DAG1, NMNAT1, SAA1, CD200R1, FCN2, DHODH, TCF4, S1PR4,
CLOCK, GPBAR1, ACVRL1, VIPR2, MYL3, MLYCD, ZEB1, FABP7, EPHA1, ANK2, MAP2K7, IL2RA, KLF15, PIWIL4, PRKD2, NR1D1, CYP2B6, ATP6AP2, KCNA4, KLF5, ALDH1L1, NFAT5, HSH2D, PIWIL1, LAP3,
CD1D, SLC16A7, LRRC8C, KCNN3, P2RY14, LRRC8D, PHC3, BRAF, GRM2, MSN, ELAVL3, RGS5, PDCD1, TLN2, BMP6, PGR, SCT, COL4A2, BIRC3, ALPP, FKBP1A, CYP2D6, HAND2, PLCG1, CEBPA,
OLIG1, MYBPC2, RPS6, PDE4D, TP53INP1, EPHA4, MT2A, PRDX5, TRAT1, KCNQ2, LINGO1, FBL, MYLK3, KLF6, SP7, MYL9, GUSB, CNR2, PTGIR, HTR2A, LCK, HIF1AN, GDF2, CAV2, PIK3R1,
PDK2, FXN, SLIT3, LYN, SAA2, ACTN2, NFKB2, NLRX1, PLAUR, SLC18A3, PSMA7, FXYD1, CACNA1A, CCL19, RAB11A, ITK, XRCC6, SCN2A, SRY, MUL1, CSRP3, DFFA, NEDD4L, NOXO1, BAD,
LPAR1, GPR18, PANX2, MAVS, P4HB, FFAR2, PTPRB, GNRH1, S100A6, NPR2, PDIA3, SYT1, ADM2, LIMK1, YME1L1, IAPP, ERO1A, CEBPD, G6PC3, RLN2, NDUFA9, DUSP5, CLEC4E, APOL1, NOXA1,
GADD45B, FCN3, TYRO3, FLNC, PRKAA2, ATG101, TYRP1, CCL1, PTS, CTNS, VCP, OXTR, SLC17A6, SLC6A11, RPS6KA3, BCAN, CCR3, TET2, G6PC2, PTPRZ1, NPAS4, RBX1, GAST, C1QTNF3, CMKLR1,
CCNA1, MSR1, CREM, KDM6B, KLRK1, ABCB8, GRIA3, RAMP1, HTR1B, PEBP1, UVRAG, LBP, S100A9, CCRL2, ATG10, ATP7A, PENK, CCL17, PKD1, TYK2, AXIN1, ADH5, UQCRC2, SLC22A8, TFF3,
MTR, RACK1, IFIH1, PPP1R15A, NDUFS1, IRF4, LRP8, NLRP6, GFPT2, SMDT1, FLOT1, EFS, SULT1A3, PICK1, PLP1, NTRK3, PANX3, TAB2, UTS2, WNT3, SLC6A6, CISD1, AANAT, SLC6A13, PRKAG2,
NEDD4, PIK3R2, RAB27A, RAB5A, WNT7A, HCAR2, NDUFB8, CHGA, RPL13A, SIGLEC1, LIPE, MC3R, HK1, ADCYAP1R1, NEIL1, PDGFD, IFNAR1, PC, NFKBIB, SIAH2, TNFSF13B, CALCR, GABPB1, YWHAQ, IGFBP1,
RPS6KA2, EFNA1, HLA-B, SENP3, STIM2, GPNMB, CACNA1D, TCF21, PRKCG, SLC9A2, CYP4F3, TXNDC9, CASQ2, CAMK2B, ENPP2, MCUR1, CKLF, TRPM6, CASP5, HSPA12B, PHGDH, CXCL6, CLEC1B, GFER, LRPAP1,
LGR5, PLIN1, NEIL2, FASN, GRM3, IGFBP2, SULT1A4, PLA2G6, SPTLC3, RDX, YBX1, SARM1, SLC39A14, RGS4, YWHAG, NOS1AP, GFRA1, GATA2, MEGF10, IL4R, AKT1S1, NEO1, STK39, SMAD6, HAVCR2,
EEF2K, ENHO, PAX2, RAP2B, ARF3, ALOX5AP, RGS2, AMH, METTL14, SUOX, ATP5F1A, SCN9A, DLD, CDK6, GATA6, HES1, ORM1, CCDC51, ATF5, PRKAB1, SCG2, SLC18A2, UQCRFS1, NOTCH4, SYNPO,
RARRES2, CPT1B, CCR6, NR0B2, IL7R, BCL2A1, AVPR1A, GSTM1, ADAMTS4, SOX6, CLDN2, BTRC, SMARCA4, SFRP2, P2RX5, CLCN3, GCK, LIN28A, SPTLC2, FOXO6, TET1, NCAN, IRF8, TOLLIP, CDS1,
MYF5, ALKBH5, SLC1A5, KCNK9, ACADL, GIP, CDH13, PDE3A, SOX10, USP14, DAPK2, SPTLC1, TRPV3, AQP8, KDM6A, SLC6A1, ACLY, DAPK3, MEF2D, NF1, POR, PDCD6IP, CAB39, WNT7B, PKP2,
RCOR1, SOCS2, CCND2, VCAN, GPC1, NMNAT2, SCD, OGDH, CA3, FGFR2, PTPN5, RAMP2, PROX1, CYP2C8, SERPINB2, DLL1, AASDH, FZD4, ADRA1B, CYLD, GPHN, HEY2, ORM2, HSD11B2, ADAMTS1,
DNM2, SERPINH1, TOMM70, KCNMB1, BST1, NTSR1, UTRN, HEY1, SERPINA4, TGM2, CNN1, TRPM3, LIFR, MCOLN1, SDCBP, PODXL, ATP5PO, FFAR4, HRH2, COL4A3, CSNK2A2, MYB, ARC, C1QB, ISG15,
CSF3R, KCNJ1, CEL, PNOC, RET, NNT, GPR35, H1-0, CACNA1H, CDKN3, LATS1, COLEC11, FLT3, GOLPH3, ADCY6, NFATC2, GYPA, CDIP1, CTSK, HMGCS2, AGRP, GSTP1, ESRRG, NFKBIZ, NEFM,
SYNGAP1, JAK3, PKD2, APPL1, NDUFA13, SLPI, LGALS4, FFAR3, BMP1, HRH1, LEF1, ANXA4, CYP7A1, HBD, KCNA1, POLDIP2, ENPP1, TBL1X, PLD2, ADAMTS3, SLC6A8, ALPG, TPI1, GPR68, TRDN,
DHFR, CXCR6, SMTN, BRCA1, TWIST1, LIPC, FMR1, SNAI2, SEMA6A, CYP1B1, MUC1, SLC23A2, CRHR1, KCNC1, RHOB, CEACAM5, SLC25A27, AOX1, HRAS, NR2F2, PTCH1, ADCY10, GRK5, HDAC11, ACADVL,
PITX2, TPH1, MLST8, LTA4H, PFN1, SESN1, EPHB2, NUCB2, BIN1, CD82, NAIP, ADRA2A, SPRY1, HAS2, CACNA1B, RPLP0, CRY1, FH, GPR39, CFD, DRAM1, NDUFV1, RAG2, FOXM1, OPN4,
IL17F, EMCN, CD83, SLIT2, AZIN2, PFKFB2, FKBP8, ATP5F1D, CITED4, CD33, CAPNS1, UGT1A6, RUNX1, FGB, KCNK1, NID1, DLG2, CSK, ARSL, TOMM40, CSF2RB, DBH, ZBP1, CLDN4, ACSL3,
TNFRSF21, BMX, PON2, PLVAP, PDPK1, UGT1A1, NR1H3, VSIG4, EFNB3, SLC32A1, CXCL3, PPP3R1, GHRH, FGR, AMPD3, RBP4, BDH1, TRIM21, AK1, LDHC, SCO2, CARTPT, GPR37, CCL24, SMOX,
CCL8, PPP3CA, RPE65, DVL1, ACSS2, NAPEPLD, HVCN1, TRAF1, ANK3, IL17RA, PLIN2, BCL3, PHLPP1, KCNN2, FOXD1, PNP, BRD4, FABP5, TRH, GRIN3B, SENP5, SELENOP, PLCG2, DYSF, FFAR1,
ID2, ITGAE, PSMB8, PYY, EPHA2, CRHR2, KLB, MEFV, AHCY, TRIB3, TPM3, UGT1A4, NDUFS7, DUSP6, YIPF1, TYR, ABCC1, TRPV6, PNPLA8, STAT2, GSTA1, EPCAM, MYL7, CD79A, MRPS7,
AMPD1, MARCKS, WTAP, HRH3, SRR, ATP1A2, IKBKE, RLBP1, GPR132, ABCB11, RIPK2, C9orf72, SERPINE2, HNF1B, CEACAM8, ACKR1, SPARCL1, MYOC, STX17, CHAC1, KLK3, PRKDC, JMJD6, PTGDR, FLT3LG,
PROS1, CAMK2N2, JAM2, STMN1, FKBP5, UQCRC1, PROC, ALDOA, XRCC1, IL10RA, STAP2, SLC22A6, ANKRD1, AXIN2, CRY2, JAG2, CTTN, TDO2, LTC4S, AMY1B, ITGA1, BTG2, NEUROG1, TSC1, RXFP1,
CD5, AMY2A, GATA1, UGT1A10, EHMT2, SMAD5, MYCN, PFKFB1, MARVELD2, MC4R, HDGF, HCLS1, CXCR5, CYP2C18, RXRA, HAO1, EEF1A1, TST, UGT1A8, EMG1, CHIT1, IGF2R, NTN4, PGK2, MCAT,
CD209, ABCC9, ARF6, SELENOT, LAPTM4A, EFNB1, DHFR2, PREP, APOD, CORIN, SMO, RGMA, TLR10, BMF, NUCLEOLIN, SPN, KMO, BCR, EIF4G1, CYP4A11, CYP3A5, UGT1A7, PTMA, ATP5F1B, CLIC4,
GNA13, MAP2K5, ALK, ABCC2, CASP10, F5, ANO1, CFI, PDE6B, STK24, FRZB, KRT19, CTNND1, CGN, CUL1, PSAP, HRK, FOSL1, SLC29A4, YTHDF2, LGALS9, MAS1L, SLC25A14, SEMA3E, MYH9,
SFRP5, F13A1, SIGIRR, CA12, NCOR1, PIM3, DLGAP4, RGS6, CARNS1, IFIT3, YTHDF1, HLA-DRB1, KCNE2, ARHGDIA, ACP5, RASD1, SCUBE1, XCR1, TAX1BP1, EGFL7, CASP8AP2, LETM1, MAP3K1, GPR78, COL2A1,
IL1RAP, TBXAS1, PSENEN, WIPI1, SLC25A4, GALC, SIX2, ATP2B4, MRTFA, CD177, TCF3, PRKAA1, CPT1C, CHEK1, PPP3CB, SCN1B, GJA8, ADAR, DEPTOR, MIP, DDC, RBM20, GLO1, ADRA1D, VPS4A,
SLC2A5, IL32, TIPARP, MSRB2, BCL6, NISCH, SLC7A1, AMY2B, PHACTR1, MAPK8IP1, ROBO4, ST13, BEND3, SLN, HLA-C, SMURF1, MDH2, HBA2, COL8A1, TAB3, PELI1, P2RX6, NLRC5, PTBP1, TBC1D4
